# GOBP_NUCLEAR_PROTEIN_QUALITY_CONTROL_BY_THE_UBIQUITIN_PROTEASOME_SYSTEM

Organism: Mus musculus
Source: MSigDB 2026.2.Mm, GO biological process

nuclear protein quality control by the ubiquitin-proteasome system

Members (7):
Akirin2, Cul3, Klhl15, Ncoa3, Rara, Rxra, Ubr5

Exact source: GO:0071630
